# positive regulation of SREBP signaling pathway

Organism: Gallus gallus
Source: Gene Ontology annotations
Aspect: biological process
Evidence codes: IEA electronic annotation; ISS sequence or structural similarity

Any process that activates or increases the frequency, rate or extent of the SREBP signaling pathway.

Genes annotated directly (3):
- PAQR3 (progestin and adipoQ receptor family member 3): involved in, IEA
- SPRING1 (SREBF pathway regulator in golgi 1): involved in, IEA; ISS
- ZBTB7B (zinc finger and BTB domain containing 7B): involved in, IEA

Identifier: GO:2000640
Synonyms: positive regulation of SREBP-mediated signaling pathway; positive regulation of SREBP-mediated signalling pathway
Parent terms: is a positive regulation of intracellular signal transduction; is a regulation of SREBP signaling pathway
Regulates: positively regulates SREBP signaling pathway
